Organism: Sus scrofa
Source: Gene Ontology annotations
Aspect: molecular function
Evidence codes: IBA biological aspect of ancestor

Genes annotated directly (1):
- ADGRL1: enables, IBA

GO term: latrotoxin receptor activity
Combining with alpha-latrotoxin, a potent presynaptic neurotoxin, and transmitting the signal from one side of the membrane to the other to initiate a change in cell activity.
Identifier: GO:0016524
Parent terms: is a transmembrane signaling receptor activity
